# autosomal dominant nonsyndromic deafness 68

Organism: Danio rerio
Source: Alliance of Genome Resources disease annotations
Evidence codes: IEA electronic annotation

An autosomal dominant nonsyndromic deafness that has material basis in mutation in the HOMER2 gene on chromosome 15q25.

Associated genes (1):
- homer2 (homer scaffold protein 2): implicated via orthology, IEA based on HOMER2 (Hsa)

Identifier: DOID:0110589
Synonyms: autosomal dominant deafness 68; AUTOSOMAL DOMINANT NONSYNDROMIC HEARING LOSS 68; DFNA68; HOMER2-related condition
Parent terms: is a autosomal dominant nonsyndromic deafness
